Organism: Homo sapiens
Source: DSigDB
Evidence: ChEMBL activity

Targets (3):
- CYP3A4 (cytochrome P450 family 3 subfamily A member 4): Potency 1258.9 nM
- TSHR (thyroid stimulating hormone receptor): Potency 631.0 nM
- MAPT (microtubule associated protein tau): Potency 4466.8 nM

Compound: cccp
